Gene set: PMC6935105-40170 2019 206 MOESM8 ESM.xlsx-GREAT HIF1 Prom Motifs -5Kb 1kb-TF HIF1A
Species: Homo sapiens
Database: Enrichr library Rummagene transcription factors
Study: PMC6935105
Set type: gene sets mined from supplementary tables of open-access papers
Resource: https://rummagene.com/

Genes (23):
AHR, ARNT, ATF3, CREB1, E2F1, E2F4, E4F1, ELK1, ETS1, GABPA, GABPB1, GTF3A, HIF1A, JUN, MAX, MYB, MYCN, NRF1, PAX4, SF1, SP1, YY1, ZBTB14
